Gene set: MP:0010099 abnormal thoracic cage shape
Species: Mus musculus
Database: Enrichr library MGI Mammalian Phenotype 2017
Set type: genes associated with a phenotype

Genes (15):
Ano6 Col1a1 Dsg3 Duoxa2 Evc Fgfr3 Ift80 Nabp2 Pthlh Ryr1 Sox5 Tgfb2 Tm9sf4 Trps1 Vps33b
